# Leber congenital amaurosis 16

Organism: Mus musculus
Source: Alliance of Genome Resources disease annotations
Evidence codes: IEA electronic annotation

A Leber congenital amaurosis that has material basis in mutation in the KCNJ13 gene on chromosome 2q37.

Associated genes (1):
- Kcnj13 (potassium inwardly-rectifying channel, subfamily J, member 13): implicated via orthology, IEA based on KCNJ13 (Hsa)

Identifier: DOID:0110118
Synonyms: LCA16
Parent terms: is a autosomal recessive disease; is a Leber congenital amaurosis
